# PMC4219345-1471-2121-14-52-S5.xlsx-Sheet1-Transcript Bound To BORIS In 6dN And Down-Regulated During Differentiation

Organism: Homo sapiens
Source: Enrichr library Rummagene signatures
Set type: gene sets mined from supplementary tables of open-access papers
Resource: https://rummagene.com/

Labelled down (182):
CDKN1A, BCAT1, CDCA7, EFTUD2, ZNF395, PTER, SLIT2, LRATD2, CISH, GEMIN4, PLXND1, ETS1, NUCKS1, NET1, JADE1, NOTCH2, TULP3, SMC2, UGGT1, CSRP2, CEP128, ENO1, GPX8, GAS2L1, TBL1Y,
COL1A1, EMP2, SPAG5, VAPB, RRM1, PSME4, IDE, SKA1, ORC1, MCM6, FANCD2, PLS3, SAC3D1, TAF5, ESYT1, P3H2, HDLBP, CDCA5, MCM10, ZC3HAV1, TTL, KIF16B, RRM2, CCNF, PGPEP1,
FKBP15, EPB41L2, MYO1C, FGFBP3, SEC61A1, CADM1, BCAR3, CDC25C, FANCI, LPAR1, ARHGEF39, WSCD1, PA2G4, HSPG2, SAPCD2, TGFB1, RBPMS, IL13RA1, GXYLT1, KIF4A, POLA2, CP, EMILIN3, RBMS3, GINS2,
H1-10, CHEK2, NUP155, KIF18B, EMP1, CNP, BMP7, F11R, CDK5RAP2, DAB2, NDC80, NSUN4, FOXM1, GNB4, TJP2, HACL2, CDC25B, TTLL5, MICALL1, WEE1, SLC29A2, HTT, GTSE1, ATP11A, SPTBN1,
REEP4, POLQ, MKI67, DIAPH1, CX3CL1, FBLN1, AURKA, HUNK, GPC1, NIBAN1, SLC35E1, FLOT2, APLP2, SLC16A1, SDC1, SMTN, CDC20, TOP2A, E2F7, ABHD12, CALR, MTHFD1L, CTNNA1, KIF4B, KISS1R,
TTK, HACD3, NUP93, RPN2, TRIP6, E2F8, GPAA1, PLAGL1, SERGEF, IL4R, NAB2, IRS1, DHRS2, PHLDA2, PLIN3, SCAMP2, HGF, ADAMTS12, STON2, SWAP70, TIPE1, TICRR, TBC1D1, IGF2BP1, EZR,
MAP3K20, DHCR7, POLR3H, TRIP10, RPA1, CENPO, LIG3, ESYT2, RACGAP1, CEP72, TBL1X, RAD51, SNRPA, PKP4, NPLOC4, TIMELESS, PRICKLE1, CYB5R5, EIF4EBP1, CDC7, ERAP1, HDHD5, SCARB1, TOR3A, TM7SF3,
PCNA, GALNT10, ADAMTS1, ASTN2, SNX8, VANGL1, CENPF

Study: PMC4219345
